Organism: Gallus gallus
Source: Gene Ontology annotations
Aspect: molecular function
Evidence codes: IBA biological aspect of ancestor; IEA electronic annotation

Genes annotated directly (1):
- TALDO1: enables, IEA; IBA

GO term: transaldolase activity
Catalysis of the reaction: sedoheptulose 7-phosphate + D-glyceraldehyde 3-phosphate = D-erythrose 4-phosphate + D-fructose 6-phosphate.
Identifier: GO:0004801
Synonyms: sedoheptulose-7-phosphate:D-glyceraldehyde-3-phosphate glyceronetransferase activity
Parent terms: is a transketolase or transaldolase activity
